IKZF3 (IKAROS family zinc finger 3)
Homo sapiens, ChEA3 tissue library, fibroblast

Content: genes co-expressed with the factor in samples of this tissue

Co-expressed genes (300):
RP11-307A17.2 FAM221A C2orf81 RPS6KA5 KIR3DX1 PCDHA4 MEFV PRRG4 CEACAM22P FAM227A TSLIG3C PDE6A ZNF793 GYG2P1 NLRP12 SPN SLFN12L HAMP ZNF169 SPATA6L TCF23 CA5A CFAP97D1 KLRD1 EYS
ATP1A4 CLEC7A ACOT11 RP11-153M7.3 PSPN IYD DNAAF1 CCL22 CYP1A2 CTCFL ZNF556 MYLK3 ATP10B C4BPB STMND1 ZNF665 KCNB1 CATSPERG TRIM73 CCDC30 YWHAQP5 NIBAN3 CCDC122 CTC-281F24.3 FCAR
AC156455.2 SLC14A2 SERPINA10 ZNF674 SYTL1 TNFRSF9 VAV1 TMEM105 REXO1L1P ZNF506 MYO1F SH2D3A OPRD1 RP5-1000K24.2 CNKSR3 ABHD1 PRR19 MPV17L HERC2P5 RP11-74M13.4 ZBTB8B MAB21L3 FCRL2 CFAP221 TERB1
RP11-551L14.4 HERC2P8 VSIG1 CD84 BORCS8 C5AR1 NCMAP HINFP RP1L1 PGM5P2 CR1 SEC14L4 MCF2L2 CYP4F8 MORN3 ZNF713 WNT9B CFAP107 CFAP69 COL28A1 NPFFR1 AC016712.1 GGT6 GP2 XKR9
ZNF383 CCDC125 LRG1 WDR97 AC110926.4 MDS2 ZC3H11D RNF125 LRMDA C4orf36 ETF1P2 DHODH TNFSF14 RCSD1 SLC26A8 MRPS17P1 CCDC88B HTN1 ZNF785 L2HGDH CACNG8 PTPN7 ZC3H12D ADGRG2 RP11-536C10.3
SLC13A5 UNC13C SEC14L6 TMEM266 MANSC1 DUOX1 NOS2P3 LY9 CFAP92 LILRB1 RASSF6 PTCHD1 RSPH10B RASGRP3 ANKLE1 SACK1F HELB CARD14 GLIPR1L2 FRRS1L LDHAL6CP EPB41L4A RSPH10B2 CTB-134H23.3 LPO
TBC1D27P RP11-583F2.1 NOS1 METTL2B POU2AF1 PLEKHD1 SIDT1 LAIR1 ARL11 ATP6V0D2 CATSPERB AGO3 TRPM8 PIGR ASB18 BNIP3P28 TRIM58 DCDC1 CTD-2521M24.4 MAST1 SPACA6 TAF8 FAM9C RPS6KL1 TTYH1
SLC52A1 DRC8 RP11-270M14.1 ZNF843 RDH16 VWA5B1 ONECUT3 FAM153B TMEM145 CYP2B7P CABP4 RP11-809N15.3 NOTCH4 SGSM1 RP11-231P20.2 PLIN5 TAS2R4 INGX GADL1 ZNF396 LRRC57 SLC47A1 STAP2 ANKRD36BP2 KCNA7
TCAF2 ASPA SIGLEC10 SULT2A1 SLC19A3 AL023806.1 ZNF157 PINLYP RP11-58E21.1 CA6 SLC36A2 IGSF6 GABPB2 KIF6 FRMPD3 ANKRD45 INTU CHST6 ARHGAP15 SMPD3 PKD1L2 ADGRD2 FCN1 AL353898.1 MTRFR
CTD-3088G3.8 GNRHR2 GFI1B TMEM192 PCDHGA8 FSIP2 AKR1B15 FAM228B RP11-339B9.1 ZIM3 C15orf40 ABCA13 DMAC2L UGT1A1 FAM47E CRX DMC1 LINC02898 GPR82 RP11-515E23.1 INPP5B FBXW12 TLCD3B RP11-586D19.1 STRC
TMEM212 MZB1 ESR2 INO80C NYAP2 FAM9B ZNF19 KLK10 ADAMTSL3 CCDC200 DIRAS2 UNC80 MTCO1P25 OR7E94P SNX29P2 RASGRP4 ZNF471 C2orf92 PCDHB11 ZBTB25 NAIP AC004813.1 FFAR4 WHAMMP3 ZKSCAN3
CCDC57 TMC2 PSMD10P2 CDC20B RDH13 MYCBPAP DNAH3 RP11-346I3.2 CREG2 LRTOMT SRARP AC063976.7 KCNG4 SCIMP MAP4K1 HRH4 PYGM DGKB AL645728.1 LINC02210 RP13-198D9.4 RNFT2 RP11-382D8.5 SLC60A2 SYT5
